GO term: bacterial-type flagellum stator complex
Species: Pseudomonas aeruginosa PAO1
Database: Gene Ontology annotations
Description: A hetero-hexameric complex of 2 membrane proteins, A and B, with stoichiometry A4B2. The A and B proteins form a channel through which flow the ions that power the bacterial-type flagellum. They form the stator, or nonrotating portion, of the flagellum motor with the B protein apparently attached to the peptidoglycan cell wall. Examples include the H+ driven MotA-MotB stator complex of Escherichia coli and Salmonella enterica, and the Na+ driven PomA-PomB stator complex of Vibrio and Shewanella species.
Identifier: GO:0120101
Synonyms: bacterial-type flagellum motor force generator complex; bacterial-type flagellum torque generator complex
Parent terms: is a plasma membrane protein complex; part of bacterial-type flagellum motor
Aspect: cellular component
Evidence codes: IBA biological aspect of ancestor

Genes annotated directly (3):
- motA (flagellar motor protein MotA): part of, IBA
- motB (flagellar motor protein MotB): part of, IBA
- motC (flagellar motor protein): part of, IBA
